Ski (ski proto-oncogene)
Mus musculus, DoRothEA, low-confidence levels D and E

Confidence scale: A (highest, curated) to E (lowest, predicted from motifs or co-expression)

Confidence D, positive mode of regulation (4):
Fhl2, Mdm2, Pax3, Smad7
